Organism: Homo sapiens
Source: CellMarker 2.0
Tissue: Cerebral organoid
Condition: normal

Marker genes (2):
- PAX6 (paired box 6): experiment (PMID 32051547)
- SOX2 (SRY-box transcription factor 2): experiment (PMID 32051547)

Cell type: Radial glial cell, Cerebral organoid
Cell Ontology: CL:0000681
Papers: Glial cell diversity and methamphetamine-induced neuroinflammation in human cerebral organoids. Molecular psychiatry 2020 (PMID 32051547)
